Pathway: GALE deficiency pathway
Species: Homo sapiens
Database: Rat Genome Database Pathway Ontology annotations
Description: A galactosemia resulting from defects in the UDP-galactose-4-epimerase enzyme GALE.
Identifier: PW:0002093
Synonyms: galactose epimerase deficiency pathway; galactosemia III pathway; UDP-galactose-4-epimerase deficiency pathway
Parent terms: is a galactosemias pathway
Evidence codes: EXP inferred from experiment

Genes annotated directly: EXP from SMPDB (8):
- GALE (UDP-galactose-4-epimerase)
- GALK1 (galactokinase 1)
- GALT (galactose-1-phosphate uridylyltransferase)
- GCK (glucokinase)
- PGM1 (phosphoglucomutase 1)
- UGDH (UDP-glucose 6-dehydrogenase)
- UGP2 (UDP-glucose pyrophosphorylase 2)
- UXS1 (UDP-glucuronate decarboxylase 1)
